GO term: phosphotransferase activity, alcohol group as acceptor
Species: Nakaseomyces glabratus CBS 138
Database: Gene Ontology annotations
Description: Catalysis of the transfer of a phosphorus-containing group from one compound (donor) to an alcohol group (acceptor).
Identifier: GO:0016773
Parent terms: is a transferase activity, transferring phosphorus-containing groups
Child terms with annotated genes: NAD+ kinase activity (1); dephospho-CoA kinase activity (1); ATP-dependent diacylglycerol kinase activity (1); hexokinase activity (3); hydroxyethylthiazole kinase activity (1); protein kinase activity (106); ribokinase activity (1); shikimate kinase activity (1); phosphofructokinase activity (5); pyridoxal kinase activity (2); LPPG:FO 2-phospho-L-lactate transferase activity (1); polynucleotide 5'-hydroxyl-kinase activity (1); phosphatidylinositol kinase activity (3)
Aspect: molecular function
Evidence codes: IEA electronic annotation

Genes annotated directly: enables, IEA (9):
CAGL0A04829g CAGL0B00726g CAGL0B01727g CAGL0E03916g CAGL0J08140g CAGL0M00682g CAGL0M04367g GLK1 HXK2

Further genes annotated to more specific terms (124):
CAGL0I09812g, VPS15, CAGL0F05335g, CAGL0C02893g, CAGL0L07810g, CAGL0D01694g, CAGL0L06820g, CAGL0F05555g, GCN2, CAGL0G02893g, YPK2, CAGL0E01529g, CAGL0C00473g, CAGL0M13167g, CAGL0C05005g, CAGL0E05720g, VPS34, YGK3, FBP26, SKY1, CAGL0H10318g, CAGL0D02002g, CAGL0G05720g, CAGL0K02299g, CAGL0H09152g,
CAGL0K01617g, CAGL0H10208g, CAGL0F09075g, CAGL0I08899g, CAGL0K01815g, CAGL0K07458g, CAGL0K02167g, CAGL0M13541g, CAGL0H03245g, CAGL0E02145g, CAGL0I03498g, CAGL0K10384g, CAGL0F03707g, THI6, CAGL0J04972g, CAGL0M10153g, CAGL0I05698g, CAGL0I09504g, CAGL0H01639g, CAGL0I05390g, CAGL0H00979g, BCK1, CAGL0H07535g, STE20, PKH2,
CKA2, CAGL0K10604g, CAGL0B03509g, CAGL0G01100g, MKK1, PHO85, CAGL0M08316g, CAGL0J03432g, CAGL0G09020g, CAGL0K11990g, CAGL0K05709g, STE11, CAGL0G03047g, CAGL0L12650g, CAGL0F00913g, ATG1, SLN1, CAGL0I08349g, CAGL0K09086g, CAGL0I04422g, CAGL0I03300g, SLT2, CAGL0B04301g, CAGL0H03553g, SNF1,
CAGL0M02299g, CAGL0M02519g, CAGL0D02244g, CAGL0M03729g, RAD53, CAGL0M11484g, CAGL0L08228g, CAGL0J03872g, CAGL0K01661g, HOG1, CAGL0G06138g, CAGL0L11594g, PBS2, CAGL0D01100g, YAK1, CAGL0H06259g, IRE1, CAGL0B01925g, CAGL0M10725g, CAGL0K11550g, CAGL0M09361g, CAGL0K00693g, CAGL0D06600g, CAGL0I06248g, CAGL0K12496g,
CBK1, CAGL0K04301g, CAGL0H03619g, YPD1, CAGL0G01716g, CAGL0M08360g, CAGL0F00649g, CAGL0F08415g, KSS1, FUS3, CAGL0F03311g, CAGL0K06479g, CAGL0K11275g, SSK2, CAGL0J05082g, CAGL0F04741g, CAGL0M08404g, CAGL0J05940g, CAGL0G02607g, CAGL0B04147g, CAGL0M11396g, CAGL0J11308g, CKA1, CAGL0H08019g
